GO term: proteoglycan biosynthetic process
Species: Xenopus tropicalis
Database: Gene Ontology annotations
Description: The chemical reactions and pathways resulting in the formation of proteoglycans, any glycoprotein in which the carbohydrate units are glycosaminoglycans.
Identifier: GO:0030166
Synonyms: proteoglycan anabolism; proteoglycan biosynthesis; proteoglycan formation; proteoglycan synthesis
Parent terms: is a proteoglycan metabolic process; is a glycoprotein biosynthetic process
Child terms with annotated genes: heparan sulfate proteoglycan biosynthetic process (16); keratan sulfate proteoglycan biosynthetic process (2); chondroitin sulfate proteoglycan biosynthetic process (15)
Aspect: biological process
Evidence codes: IBA biological aspect of ancestor; IEA electronic annotation; ISS sequence or structural similarity

Genes annotated directly (3):
- xylt1 (xylosyltransferase I): acts upstream of or within, IEA
- bmpr1b (bone morphogenetic protein receptor type 1B): acts upstream of or within, ISS
- xylt2 (xylosyltransferase II): acts upstream of or within, IEA

Genes annotated directly: involved in, IBA (10):
- b4galt7 (xylosylprotein beta 1,4-galactosyltransferase, polypeptide 7)
- fam20b (family with sequence similarity 20 member B)
- chst9l.4 (carbohydrate sulfotransferase 9-like gene 4)
- chst13 (carbohydrate (chondroitin 4) sulfotransferase 13)
- chst9l (carbohydrate sulfotransferase 9-like gene 1)
- chst10 (carbohydrate sulfotransferase 10)
- chst12 (carbohydrate (chondroitin 4) sulfotransferase 12)
- dynlt3 (dynein light chain Tctex-type 3)
- chst8 (carbohydrate (N-acetylgalactosamine 4-0) sulfotransferase 8)
- chst11 (carbohydrate (chondroitin 4) sulfotransferase 11)

Further genes annotated to more specific terms (29):
- b3gat1 (beta-1,3-glucuronyltransferase 1)
- b3gat1l (beta-1,3-glucuronyltransferase 1 like)
- b3gat2 (beta-1,3-glucuronyltransferase 2)
- b3gat3 (beta-1,3-glucuronyltransferase 3)
- b3gnt7 (UDP-GlcNAc:betaGal beta-1,3-N-acetylglucosaminyltransferase 7)
- chpf (chondroitin polymerizing factor)
- chpf2 (chondroitin polymerizing factor 2)
- chst3 (carbohydrate (chondroitin 6) sulfotransferase 3)
- chst7 (carbohydrate (N-acetylglucosamine 6-O) sulfotransferase 7)
- chsy1 (chondroitin sulfate synthase 1)
- chsy3 (chondroitin sulfate synthase 3)
- csgalnact1 (chondroitin sulfate N-acetylgalactosaminyltransferase 1)
- csgalnact2 (chondroitin sulfate N-acetylgalactosaminyltransferase 2)
- ext1 (exostosin glycosyltransferase 1)
- ext2 (exostosin glycosyltransferase 2)
- extl3 (exostosin like glycosyltransferase 3)
- glce (glucuronic acid epimerase)
- hs2st1 (heparan sulfate 2-O-sulfotransferase 1)
- hs3st1 (heparan sulfate-glucosamine 3-sulfotransferase 1)
- hs3st1l (heparan sulfate-glucosamine 3-sulfotransferase 1 like)
- hs6st1 (heparan sulfate 6-O-sulfotransferase 1)
- hs6st2 (heparan sulfate 6-O-sulfotransferase 2)
- hs6st3 (heparan sulfate 6-O-sulfotransferase 3)
- ndst1 (N-deacetylase/N-sulfotransferase (heparan glucosaminyl) 1)
- ndst2 (N-deacetylase/N-sulfotransferase (heparan glucosaminyl) 2)
- ndst3 (N-deacetylase/N-sulfotransferase (heparan glucosaminyl) 3)
- ndst4 (N-deacetylase/N-sulfotransferase (heparan glucosaminyl) 4)
- pxylp1 (2-phosphoxylose phosphatase 1)
- XB5969542 (provisional ortholog of UDP-GlcNAc:betaGal beta-1,3-N-acetylglucosaminyltransferase 7)
